# CHEMBL:CHEMBL84010

Organism: Homo sapiens
Source: Harmonizome dataset DGIdb Drug Targets 2026
Set type: drug
Association: protein-drug associations by data aggregation and curation
Measurement: association by data aggregation

Genes (15):
EYA2, NFKB2, RELA, MITF, NFKB1, SMN2, SMN1, NPC1, RAB9A, HTT, MAPK1, SMAD3, BAZ2B, IDH1, EHMT2

Link: https://dgidb.org/results?searchType=drug&searchTerms=CHEMBL:CHEMBL84010
